GO term: response to osmotic stress
Species: Saccharomyces cerevisiae S288C
Database: Gene Ontology annotations
Description: Any process that results in a change in state or activity of a cell or an organism (in terms of movement, secretion, enzyme production, gene expression, etc.) as a result of a stimulus indicating an increase or decrease in the concentration of solutes outside the organism or cell.
Identifier: GO:0006970
Synonyms: osmotic response; osmotic stress response
Parent terms: is a response to stress; is a response to abiotic stimulus
Child terms with annotated genes: hypotonic response (3); hyperosmotic response (33); response to salt stress (25); cellular response to osmotic stress (51)
Aspect: biological process
Evidence codes: IBA biological aspect of ancestor; IDA direct assay; IEA electronic annotation; IGI genetic interaction; IMP mutant phenotype; TAS traceable author statement

Genes annotated directly (23):
- GRX5 (monothiol glutaredoxin GRX5): involved in, IMP PMID:10567543
- MID2 (Mid2p): involved in, IGI with PPZ1 PMID:14871941
- DCS1 (5'-(N(7)-methyl 5'-triphosphoguanosine)-(mRNA) diphosphatase): involved in, IDA PMID:15240832; IEA
- GPP2 (glycerol-1-phosphatase GPP2): involved in, IDA PMID:8662716; IBA
- CMR2 (Cmr2p): involved in, IMP PMID:35766356
- MYO5 (myosin 5): involved in, TAS PMID:10652251; IEA
- YAR1 (Yar1p): involved in, IMP PMID:15611164
- RRD2 (peptidylprolyl isomerase RRD2): involved in, IMP PMID:10660069
- HSP82 (Hsp90 family chaperone HSP82): involved in, IMP PMID:16487343
- HSP12 (lipid-binding protein HSP12): involved in, IMP PMID:20797624
- SLG1 (Slg1p): involved in, IGI with PPZ1 PMID:14871941
- DCS2 (5'-(N(7)-methyl 5'-triphosphoguanosine)-(mRNA) diphosphatase): involved in, IDA PMID:15240832; IEA
- STO1 (Sto1p): involved in, IDA PMID:22072789; IMP PMID:22072789
- GID10 (Gid10p): involved in, IDA PMID:31337681
- NHA1 (Nha1p): involved in, IMP PMID:16402204
- GPP1 (glycerol-1-phosphatase GPP1): involved in, TAS PMID:11676566; IBA
- RVS161 (amphiphysin-like protein RVS161): involved in, IMP PMID:1776363
- RGD1 (GTPase-activating protein RGD1): involved in, IGI with MID2, SLG1 PMID:10590461
- TIM18 (Tim18p): involved in, IMP PMID:17922641
- CBC2 (nuclear cap-binding protein subunit CBC2): involved in, IDA PMID:22072789
- MYO3 (myosin 3): involved in, TAS PMID:10652251; IEA
- LTV1 (ribosome biogenesis protein LTV1): involved in, IMP PMID:15611164
- MSB2 (Msb2p): involved in, IMP PMID:12052881

Complexes and other annotated entities (1):
- Nuclear cap-binding complex: involved in, IDA PMID:22072789

Further genes annotated to more specific terms (67):
- SGD1 (Sgd1p)
- TUP1 (chromatin-silencing transcriptional regulator TUP1)
- SLN1 (histidine kinase)
- MRC1 (chromatin-modulating protein MRC1)
- HAL1 (Hal1p)
- FRT2 (Frt2p)
- TPM1 (tropomyosin TPM1)
- CRZ1 (DNA-binding transcription factor CRZ1)
- FLC2 (flavin adenine dinucleotide transporter FLC2)
- HOG1 (mitogen-activated protein kinase HOG1)
- MSN2 (stress-responsive transcriptional activator MSN2)
- SMP1 (Smp1p)
- YJR107C-A (uncharacterized protein)
- HSP42 (heat shock protein HSP42)
- PEA2 (Pea2p)
- BUD6 (formin-mediated actin nucleation enhancer)
- CIN5 (Cin5p)
- USV1 (Usv1p)
- ALD6 (aldehyde dehydrogenase (NADP(+)) ALD6)
- PTP3 (tyrosine protein phosphatase PTP3)
- OPY2 (Opy2p)
- STE20 (mitogen-activated protein kinase kinase kinase kinase STE20)
- SSK1 (mitogen-activated protein kinase kinase kinase SSK1)
- SKO1 (Sko1p)
- SHO1 (osmosensor SHO1)
- SSK2 (mitogen-activated protein kinase kinase kinase SSK2)
- VAC14 (Vac14p)
- PSR1 (phosphatase)
- MET22 (3'(2'),5'-bisphosphate nucleotidase)
- YPD1 (Ypd1p)
- ENA1 (Na(+)/Li(+)-exporting P-type ATPase ENA1)
- CMD1 (calmodulin)
- SIS2 (phosphopantothenoylcysteine decarboxylase complex subunit SIS2)
- NST1 (Nst1p)
- GUP2 (putative O-acyltransferase)
- BZZ1 (Bzz1p)
- GRE3 (trifunctional aldehyde reductase/xylose reductase/glucose 1-dehydrogenase (NADP(+)))
- PTP2 (tyrosine protein phosphatase PTP2)
- AHK1 (Ahk1p)
- CDC14 (phosphoprotein phosphatase CDC14)
- PSR2 (putative phosphatase)
- TCO89 (Tco89p)
- SPA2 (Spa2p)
- RCK2 (serine/threonine protein kinase RCK2)
- CYC8 (transcription regulator CYC8)
- HAL9 (Hal9p)
- BNR1 (formin BNR1)
- ROX1 (Rox1p)
- MSN4 (stress-responsive transcriptional activator MSN4)
- HKR1 (Hkr1p)
- PBS2 (mitogen-activated protein kinase kinase PBS2)
- STE50 (Ste50p)
- MSN1 (Msn1p)
- CDC37 (Hsp90 co-chaperone CDC37)
- CDC55 (protein phosphatase 2A regulatory subunit CDC55)
- VPH1 (H(+)-transporting V0 sector ATPase subunit a)
- STD1 (Std1p)
- BNI1 (formin BNI1)
- WHI2 (Whi2p)
- STE11 (mitogen-activated protein kinase kinase kinase STE11)
- GPD1 (glycerol-3-phosphate dehydrogenase (NAD(+)) GPD1)
- XBP1 (Xbp1p)
- SUB1 (chromatin-binding transcription coactivator SUB1)
- TTI2 (Tti2p)
- FRT1 (Frt1p)
- HOT1 (Hot1p)
- MOT3 (Mot3p)
